Organism: Homo sapiens
Source: Enrichr library DepMap WG CRISPR Screens Broad CellLines 2019
Set type: genes whose CRISPR knockout reduces the fitness of a cancer cell line
Resource: https://depmap.org/

Genes (364):
RAC3, DMRTA2, VWA1, POLE3, ARMC6, RBM5, MPND, ASIC1, LIN52, TBC1D28, SMPD1, OPA1, SMARCD1, ESPN, PARD3, CAMKK2, SLC35G6, C19orf25, MYCBP, INHBE, LTB4R2, ATF1, ATF7IP, ASF1A, DDX39B,
COIL, CCDC144NL, SLC25A28, ELOF1, CCDC78, PTDSS1, VPS52, CIAO2A, YPEL3, CEPT1, ARF1, PALM, PSME2, DUOXA1, PI4KB, LRWD1, SPTSSA, NCOA4, GATA3, ARHGAP29, RASL10A, CREBBP, GRHL2, ADAT3, PPIAL4D,
WASHC3, DPF2, FKBP8, CTNNB1, ORAI3, CWF19L1, SEC23B, ARMC5, STX4, DCPS, IREB2, ELMO2, SGCE, RASSF4, EIF5AL1, CERT1, CNIH1, POLQ, CPAMD8, GOLGA8M, UBE2Z, PARD6B, LSM10, SBK1, LIN54,
SSH2, UBE2J2, GTF2IRD2, PRKCI, DROSHA, ZBTB39, KMT2D, H2AC18, EXO1, CTDSPL2, CENPP, NME2, UBE2S, MARCHF5, ACTR3, PIAS1, SRD5A3, MYL6B, CASC3, SENP1, XYLT2, ABHD17A, LURAP1, PSMD9, CDK4,
BIRC6, UBE4B, MBD3, TRIM9, OR4N2, HNRNPA0, NXT1, GSTM4, SLC39A14, ADNP, PRODH2, RBX1, HACL2, KCTD10, SHISA5, TBP, ARHGAP11B, C11orf68, STRA13, NFATC2IP, CERS4, EIF4EBP1, GPR61, PHC1, CSDC2,
KRTAP4-7, TVP23C, ARID3A, ATP6V0A2, PAICS, BOLA2, ACTR5, MCRIP2, DPM1, PDS5A, CCDC144A, ZNF335, FLII, POLR1G, ARHGAP9, FDFT1, VPS37C, CLCC1, CTBP2, PCDHGA7, UPF3A, C4orf46, TEFM, CLPP, RBM33,
MAD2L1BP, ZSWIM8, MON2, TLCD1, HSPA13, GOLGA8N, SYNPO2L, OR2A1, HES7, CDCA3, RAD1, VPS54, LST1, EAF2, SPG21, BORCS7, PRAMEF5, CAMLG, SALL4, MICOS13, STXBP3, BTAF1, NCOR1, RFK, SAP130,
DSCC1, SUOX, ATXN10, KHDRBS1, SERPINB6, PCMT1, TSSK4, GATAD2A, ZNF133, RPL22L1, APC, RASD2, KIF20A, VPS72, SYT15, BORCS5, BTF3, POLE4, VPS45, ECI1, DISP2, SNAP29, TFAP2C, RSAD1, VAC14,
KXD1, GABPB1, ITGB5, CYB561D1, KRT17, HSD11B1L, NSD1, NPIPA5, FANCM, KEAP1, TRIM28, USE1, AHCYL1, RPL13A, YPEL1, HAX1, NPIPB5, CENPS, IGSF3, DNAJC19, PCDHGB3, ATP5PO, TSPAN31, TIGD1, NFKBIB,
ATP5F1A, MED31, SMAGP, ELP4, ZNF106, RAD54L2, ZNF511, GABPB2, ATP6V0A1, DPPA2, VPS39, RBM27, CTNNBIP1, DEXI, MIMS1, BRAP, EIF3J, RETREG3, KDSR, DDN, CTXN1, BLOC1S3, CHAMP1, MFSD12, DIDO1,
FOXRED2, CWC25, SETD5, ATXN7L3, PLEKHM1, PDGFRL, KCNG1, TEAD3, CHTF18, FIMP1, KRTCAP2, ELAVL1, PPM1J, C12orf56, TRIM71, RPL26L1, CSH2, BCL2L12, MARCHF9, CYB5R4, TMEM38A, BLTP2, PXN, ASH2L, FH,
MYB, PALB2, LRRC37A, TMEM183A, PIGS, USP4, TRIP13, HNRNPA1L2, ERC2, AACS, EXOC2, CAND1, SH3BGRL3, USP32, HCRTR1, FIS1, FSAF1, TBC1D29P, IQCF1, RAB10, CCNE1, LRP8, SLC30A9, PRP4K, NR1H4,
TWF2, AAAS, GOLGA6L10, TFPT, CLPX, KNTC1, CTC1, DPH1, FCHO2, FEM1A, IPO5, PEX14, MCM10, SHBG, GON4L, SMCHD1, OGFR, ATF6B, CIP2A, FCGR1BP, DOCK6, ACACA, CYP4F11, H4C13, PGPEP1,
SYT5, SSB, LDLR, PSPC1, FDX2, SLC25A1, E2F3, SLC25A39, UBB, ARL8B, BET1, UCHL5, RAB21, DPH2, DDX19B, USP24, KALRN, GPHRA, DIP2B, SLC25A37, HNRNPCL1, TM9SF2, ZSWIM7, DNAJC13, ZC3H11A,
KCNK4, PPP6R3, KAT7, UBFD1, OR5H1, ZNHIT1, H3-3B, BTBD9, BECN1, EP300, WASHC2C, ARMH3, GDI2, H2BC3

Gene set: OUMS-23
